Organism: Drosophila melanogaster
Source: TransmiR v3, ChIP-seq

Level 1: binding at a predicted promoter (1):
dme-mir-10404

Transcription factor: Zaf1 (ZAD and Architectural Function 1)
